Phenotype: maxillary retrognathia
Species: Mus musculus
Database: Mouse Genome Informatics, Mammalian Phenotype annotations of single-gene genotypes
Description: abnormal posterior-shifted positioning of the upper jaw (maxilla) relative to the facial skeleton and soft tissues
Identifier: MP:0030274
Synonyms: maxillary retrognathism; maxillary retroposition; receding maxilla; receding upper jaw; retrognathia of upper jaw
Parent terms: is a abnormal maxilla morphology; is a retrognathia

Genes whose perturbation gives this phenotype (2):
- Fgfr3 (fibroblast growth factor receptor 3): Fgfr3<tm1.1Aomw>/Fgfr3<tm1.1Aomw> PMID:19086028
- Vax1 (ventral anterior homeobox 1): Vax1<tm1Pgr>/Vax1<tm1Pgr> PMID:28771384
